metanephric glomerular capillary formation (GO:0072277)
Homo sapiens, miEAA, GO Annotations indirect mature

microRNAs (76):
hsa-let-7b-5p, hsa-miR-105-5p, hsa-miR-1233-5p, hsa-miR-1234-3p, hsa-miR-1273h-5p, hsa-miR-129-5p, hsa-miR-130a-3p, hsa-miR-130b-3p, hsa-miR-139-3p, hsa-miR-140-5p, hsa-miR-143-3p, hsa-miR-146b-5p, hsa-miR-149-3p, hsa-miR-181a-5p, hsa-miR-1827, hsa-miR-1910-3p, hsa-miR-21-5p, hsa-miR-218-5p, hsa-miR-224-5p, hsa-miR-2276-3p, hsa-miR-24-3p, hsa-miR-2467-3p, hsa-miR-26b-5p, hsa-miR-298, hsa-miR-29a-3p,
hsa-miR-29b-3p, hsa-miR-29c-3p, hsa-miR-30b-3p, hsa-miR-30b-5p, hsa-miR-3153, hsa-miR-34a-5p, hsa-miR-34c-5p, hsa-miR-3612, hsa-miR-3689a-3p, hsa-miR-3689b-3p, hsa-miR-3689c, hsa-miR-455-3p, hsa-miR-4668-5p, hsa-miR-4719, hsa-miR-4721, hsa-miR-4728-5p, hsa-miR-4772-3p, hsa-miR-483-5p, hsa-miR-492, hsa-miR-5088-5p, hsa-miR-544a, hsa-miR-548ae-3p, hsa-miR-548ah-3p, hsa-miR-548aj-3p, hsa-miR-548am-3p,
hsa-miR-548aq-3p, hsa-miR-548j-3p, hsa-miR-548x-3p, hsa-miR-5582-3p, hsa-miR-628-5p, hsa-miR-630, hsa-miR-650, hsa-miR-6511a-5p, hsa-miR-6733-5p, hsa-miR-6735-3p, hsa-miR-6739-5p, hsa-miR-6746-5p, hsa-miR-6778-5p, hsa-miR-6779-5p, hsa-miR-6780a-5p, hsa-miR-6785-5p, hsa-miR-6799-5p, hsa-miR-6883-5p, hsa-miR-6885-3p, hsa-miR-7106-5p, hsa-miR-7107-5p, hsa-miR-767-5p, hsa-miR-7853-5p, hsa-miR-8075, hsa-miR-8485,
hsa-miR-9-5p
